GeneRIF Biological Term Annotations
Organism: Homo sapiens
Source: Harmonizome
Statements describing functions of genes distilled from biomedical publications

minorities: CYP11B2, CYP2C8, GJB2, SLC26A4
enamellike: COL18A1, MMP20
zpbp2: GPATCH8, IKZF3, IRF8, ORMDL3, TMEM39A, ZPBP2
rxrlxr: ABCA1, APOM
cox2765gc: IL6, PTGS2
pai1vtn: SERPINE1, VTN
cracc: CD244, SLAMF6, SLAMF7
supepithelial: PDE2A, PDE5A, PRKG1
sca1low: RB1, TP53
annexin2: AHNAK, ANXA1, ANXA2, ANXA3, AQP2, S100A10
elaelr: FASLG, MMP7
lkb1s: PRKCE, STK11
btpabtp1: MAL, MYD88, TLR4
ppd: BDNF, ESR1, FBXO7, HMCN1, SLC6A4, CCN6
gynura: MMP1, MMP9
rasextracellular: AQP5, JAK1, SMAD1
c42b: ICAM1, VEGFA
abca1g1: ABCA1, ABCG1
tak442: F10, F2, F5
kiaa1377: CPLANE1, CEP126
gabrr1: GABRR1, GABRR2, GABRR3
  gamma-aminobutyric acid (GABA) A receptor, rho 1. GABA is the major inhibitory neurotransmitter in the mammalian brain where it acts at GABA receptors, which are ligand-gated chloride channels. GABRR1 is a member of the rho subunit family. Several transcript variants encoding different isoforms have been found for this gene. [provided by RefSeq, Feb 2012] (NCBI Entrez Gene Database, 2569)
rasef: BRAF, RASEF
  RAS and EF-hand domain containing. This gene is a member of the Rab family of GTPases that are involved in regulation of membrane traffic. The encoded protein contains an N-terminal EF-hand domain, a coiled-coil motif and a C-terminal Rab domain. A potential role as tumor suppressor has been indicated for this gene. [provided by RefSeq, Nov 2012] (NCBI Entrez Gene Database, 158158)
cckb: CCK, CCKBR, GAST
cxadr: CLMP, CXADR, F2RL1
  coxsackie virus and adenovirus receptor. The protein encoded by this gene is a type I membrane receptor for group B coxsackieviruses and subgroup C adenoviruses. Several transcript variants encoding different isoforms have been found for this gene. Pseudogenes of this gene are found on chromosomes 15, 18, and 21. [provided by RefSeq, May 2011] (NCBI Entrez Gene Database, 1525)
k27me3: H3-4, PHF1
neulaxova: PHGDH, PSAT1, PSPH
disconnect: FBLIM1, MAPT
adhesionindependent: BRAF, PTK2
eda2rar: AR, EDA2R
rs55894764: ABCB1, CYP2C9, CYP4F2, F5, VKORC1
